positive regulation of Ras protein signal transduction
Saccharomyces cerevisiae S288C, Gene Ontology annotations

Any process that activates or increases the frequency, rate or extent of Ras protein signal transduction.

Identifier: GO:0046579
Synonyms: up regulation of Ras protein signal transduction; up-regulation of Ras protein signal transduction; upregulation of Ras protein signal transduction
Parent terms: is a regulation of Ras protein signal transduction; is a positive regulation of small GTPase mediated signal transduction
Regulates: positively regulates Ras protein signal transduction
Aspect: biological process
Evidence codes: IDA direct assay; IMP mutant phenotype

Genes annotated directly (3):
- CYR1 (adenylate cyclase): involved in, IDA PMID:8391632
- GPB1 (Gpb1p): involved in, IMP PMID:20160012
- SRV2 (adenylate cyclase-binding protein): involved in, IDA PMID:8391632

Complexes and other annotated entities (1):
- Adenylyl cyclase complex: involved in, IDA PMID:8391632
